# inositol-1,2,4,5,6-pentakisphosphate 5-phosphatase activity

Organism: Candidozyma auris
Source: Gene Ontology annotations
Aspect: molecular function
Evidence codes: IEA electronic annotation

Catalysis of the reaction: 1D-myo-inositol 1,2,4,5,6-pentakisphosphate + H2O = 1D-myo-inositol 1,2,4,6-tetrakisphosphate + phosphate.

Genes annotated directly (1):
- B9J08_004734: enables, IEA

Identifier: GO:1990651
Parent terms: is a inositol pentakisphosphate phosphatase activity
